# ZNF532 (zinc finger protein 532)

Organism: Homo sapiens
Source: ChEA3 tissue library, hematopoietic
Content: genes co-expressed with the factor in samples of this tissue

Co-expressed genes (300):
BMPR1A, DACT3, MOGAT3, FARP1, CHST6, ADAM29, IL17RD, TACC2, PDE4C, SLC29A4, FBLIM1, HMGB1P39, ZNF382, SSTR2, DRAXIN, GJC1, SYNPO2L, STRA6, PLA2G4C, USHBP1, COLEC12, CX3CL1, CA6, TCF23, MARVELD3,
ADAMTS4, GGT6, ARHGEF4, SLC28A2, MOBP, RNF207, PPP5D1P, STMND1, CAMK2B, TMEM130, HAMP, CA5A, SCN3B, GLB1L3, DENND2C, RIMS2, SAMD5, GHR, SLC1A2, NPFFR1, ZNF713, POPDC1, DOCK8-AS1, ZBTB8A, TSPAN10,
C5AR2, SULT2A1, HAP1, SLC60A2, PLPP2, CFAP74, ATCAY, TSLIG3C, DMWD, FITM2, ZDHHC8BP, INKA2, STAC2, MYO15A, DDX25, PCDHB1, DNAL1, LAMA1, ZNF843, ARPIN, GREB1, AC006116.14, SH2D3A, ZNF793, SCRG1,
PLXNA3, KSR2, SYP, DENND2A, ZNF774, ITIH5, SLC51A, ZNF483, GTF2IRD1, SLC7A14, RBM22P2, BCAS4, PIGR, C3orf70, AC073065.3, TYRO3, IQANK1, PRR27, RPLP0P2, MAS1, ZNF969P, LRRC74B, PRKN, SLC1A6, MYT1L,
CYP3A43, PKD1L2, MAPT, RP11-382D8.5, NOS1, CPT1C, TRIM73, OTUD7B, PRSS27, P2RX5-TAX1BP3, KB-1980E6.2, ANKRD26P4, EML1, TFAP4, IL12RB1, KIR3DX1, TLCD2, PLEKHA1, WTIP, CTRC, RPP14, FBXO27, KCTD19, FRMPD1, KCNJ5,
CATSPERG, RPL29P7, CCDC40, APBA3, PCDHGA8, LRRC74BNL, RAPGEF4, COL27A1, ZFP42, ABCB5, OPA3, MYH7B, PROSER3, TNNT2, LYPD5, WDR17, FUT2, INGX, CYP2B6, HSPA2, TMEM72, SCIN, RP13-130D24.1, RP11-286N22.8, CDON,
RAB3B, TTYH1, LEP, MAPK13, AC005086.3, PRELP, YWHAQP5, S1PR3, P3H4, DSG3, CTB-167G5.6, FFAR2, PCDHA5, MDS2, RERG, HCAR1, VSTM4, ANKS4B, CCBE1, SPIRE2, CCDC27, CACNB3, LGI1, DISP2, AC009967.3,
RP11-809N15.3, CCR4, ZNF462, ZNF716, AC110926.4, FER1L4, OPRD1, C2orf92, NRXN3, PLXDC1, PNMA2, HMGN2P46, C4orf36, ANKS1B, PCDHA10, SRGAP3, SEC14L6, GTF2IRD2, PTGIS, CHDH, Z97634.3, ZNF19, PGBD5, AC016712.1, ZNF556,
WNT9B, SLITRK2, RP11-229P13.2, GALNT16, SVOP, IYD, HFE, LINC03042, ALDH1L1, KIF6, GINS4, SHH, TRPV3, TERB1, MALL, FFAR4, NUGGC, RP11-111M22.2, RP11-231P20.2, LRTOMT, CDKL5, METTL2B, KLHL35, TINAGL1, CHST5,
KCNC2, SHISA9, ABCA8, CFAP251, MIR9-1HG, LARP6, CTC-543D15.1, CYP4F8, ZNF554, SLC24A2, RP11-15G8.1, CTD-2192J16.15, CEP126, HERC2P8, PTGIR, BEND2, MGAT4C, RP11-307A17.2, ST8SIA1, AL354828.1, ZBTB8B, HERC2P5, FAM227A, PDLIM3, SOWAHC,
TMEM120B, WDR31, ODAPH, AS3MT, TRPM4, FBXW10, PSPN, ERBB2, RPL21P135, RP11-354K4.1, SLC52A1, A1BG, NR1I3, RBFOX3, PCDHA4, TMEM213, ARHGAP28, RP11-58E21.1, SLC25A16, MAGI2, FGFR2, CYP1A2, CPAMD8, TTC16, LMNTD1,
UQCRHL, NANOG, CACNA1A, AKR1D1, SLC47A1, SLC4A8, ARMC9, CMB9-22P13.1, SLC16A10, ACOT11, BHMT2, CLCN2, CTD-2245F17.3, MAST1, KCNH6, PTGR2, EMP2, CA14, RP1-296G17.3, HCN1, TMEM134, HNRNPA1P5, KRT15, KLB, ZNF526
